# familial focal epilepsy with variable foci 2

Organism: Homo sapiens
Source: Rat Genome Database disease ontology annotations
Evidence codes: IAGP association of genotype and phenotype

A familial focal epilepsy with variable foci that has material basis in heterozygous mutation in the NPRL2 gene on chromosome 3p21.

Genes annotated directly (3):
- CLCN2 (chloride voltage-gated channel 2): IAGP from ClinVar PMID:25741868
- NPR2 (natriuretic peptide receptor 2): IAGP from ClinVar
- NPRL2 (NPR2 like, GATOR1 complex subunit): IAGP from ClinVar; IAGP from OMIM; IAGP from ClinVar PMID:25741868; 1 more

Identifier: DOID:0081422
Synonyms: FFEVF2; NPRL2-RELATED CONDITION
Parent terms: is a familial focal epilepsy with variable foci
